# bladder exstrophy

Organism: Mus musculus
Source: Alliance of Genome Resources disease annotations
Evidence codes: TAS traceable author statement

A bladder exstrophy-epispadias-cloacal exstrophy complex that is characterized by an evaginated bladder plate, epispadias and an anterior defect of the pelvis, pelvic floor and abdominal wall. The rear portion of the bladder wall (posterior vesical wall) turns outward (exstrophy) through an opening in the abdominal wall and urine is excreted through this opening.

Associated genes (1):
- Trp63 (transformation related protein 63): implicated, TAS (Trp63<tm2Brd>) PMID:17079275

Identifier: DOID:0080174
Synonyms: bladder extrophies; bladder extrophy; exstrophy of bladder; exstrophy of the bladder; urinary bladder exstrophy
Parent terms: is a bladder exstrophy-epispadias-cloacal exstrophy complex; is a bladder disease
